# Restrictive ventilatory defect

Organism: Homo sapiens
Source: Enrichr library DisGeNET
Set type: genes associated with a disease
Resource: https://www.disgenet.org

Genes (13):
ACP5, COL2A1, DDR2, DKC1, FLNB, GALNS, GLB1, HPS1, MEGF10, PIEZO2, SGCG, TSC1, TSC2
